Organism: Canis lupus familiaris
Source: Gene Ontology annotations
Aspect: biological process
Evidence codes: IBA biological aspect of ancestor; IEA electronic annotation

Genes annotated directly (3):
- ABITRAM (actin binding transcription modulator): involved in, IBA; IEA
- MAP6 (microtubule associated protein 6): involved in, IBA; IEA
- TMEM106B (transmembrane protein 106B): involved in, IBA; IEA

Genes annotated directly: involved in, IEA (5):
BTBD3 CTNNA2 DCDC2 MAP2 MAPK8IP2

Further genes annotated to more specific terms (11):
CDC42, CHRNA7, CTNND2, DOCK10, EPHB1, EPHB3, PHACTR1, SHANK1, SHANK3, TAOK2, ZNF365

GO term: dendrite morphogenesis
The process in which the anatomical structures of a dendrite are generated and organized.
Identifier: GO:0048813
Parent terms: is a neuron projection morphogenesis; part of dendrite development; part of cell morphogenesis involved in neuron differentiation
Child terms with annotated genes: dendritic spine morphogenesis (8); dendrite arborization (4); basal dendrite morphogenesis (1)
